response to UV-B
Gallus gallus, Gene Ontology annotations

Any process that results in a change in state or activity of a cell or an organism (in terms of movement, secretion, enzyme production, gene expression, etc.) as a result of a UV-B radiation stimulus. UV-B radiation (UV-B light) spans the wavelengths 280 to 315 nm.

Identifier: GO:0010224
Synonyms: response to medium wave ultraviolet light stimulus; response to medium wave ultraviolet radiation stimulus; response to UV-B light stimulus; response to UV-B radiation stimulus; response to UVB light stimulus; response to UVB radiation stimulus
Parent terms: is a response to UV
Child terms with annotated genes: cellular response to UV-B (7)
Aspect: biological process
Evidence codes: IEA electronic annotation

Genes annotated directly (2):
- IL12A (interleukin 12A): involved in, IEA
- IL12B (interleukin 12B): involved in, IEA

Further genes annotated to more specific terms (7):
- CRIP1 (cysteine rich protein 1)
- HYAL1 (hyaluronoglucosaminidase 1)
- HYAL2 (hyaluronidase 2)
- HYAL3 (hyaluronoglucosaminidase 3)
- MAPK11 (mitogen-activated protein kinase 11)
- MAPK14 (mitogen-activated protein kinase 14)
- STK11 (serine/threonine kinase 11)
